GO term: AMP transmembrane transporter activity
Species: Sus scrofa
Database: Gene Ontology annotations
Description: Enables the transfer of AMP, adenosine monophosphate, from one side of a membrane to the other.
Identifier: GO:0080122
Synonyms: adenosine monophosphate transmembrane transporter activity
Parent terms: is a adenine nucleotide transmembrane transporter activity; is a purine ribonucleotide transmembrane transporter activity
Aspect: molecular function
Evidence codes: IBA biological aspect of ancestor; IEA electronic annotation

Genes annotated directly (2):
- SLC25A42 (solute carrier family 25 member 42): enables, IEA
- SLC25A17 (solute carrier family 25 member 17): enables, IBA
